Set: dgat1
Organism: Homo sapiens
Source: Harmonizome dataset GeneRIF Biological Term Annotations
Set type: biological term
Association: gene-biological term associations from literature-supported statements describing functions of genes
Measurement: association by literature curation
diacylglycerol O-acyltransferase 1. This gene encodes an multipass transmembrane protein that functions as a key metabolic enzyme. The encoded protein catalyzes the conversion of diacylglycerol and fatty acyl CoA to triacylglycerol. This enzyme can also transfer acyl CoA to retinol. Activity of this protein may be associated with obesity and other metabolic diseases. [provided by RefSeq, Jul 2013] (NCBI Entrez Gene Database, 8694)

Genes (7):
DGAT1, MGAT2, SOAT2, PON2, SOAT1, DGAT2, HNF4A
